Kinase: RPS6KL1 (ribosomal protein S6 kinase like 1)
Species: Homo sapiens
Database: KEA3, prePPI library
Content: binding partners predicted by PrePPI

Interacting proteins (200):
APP, NEK8, ESR1, EPHB2, CAMK2A, PPP1R27, GRB2, PSKH2, TAOK2, GSG1L, STAT1, CSNK1E, RPS6KA2, CDK13, MAPK11, HSP90AB1, BRSK1, TNNI3K, CDC42BPG, MAP3K14, MYLK3, MARK4, TSSK2, TRAF2, MAST2,
CDK5, RPS6KA1, YWHAE, TTBK1, PAK1, PRKCD, MAP2K3, PIM1, GRK1, MAPKAPK5, CCNB1, TSSK1B, TRIM28, LATS1, PLS3, PRKCE, CSNK2A3, ATM, AKT1, MAP3K19, PRKCA, TESK1, DYRK1B, TSSK3, PRKAA1,
GPR37L1, EP300, CCNA2, BRAF, TAP2, RPS6KB1, ANKK1, KALRN, CCND3, CAMKK2, HSP90AA1, CDK5R1, SBK2, TAOK1, PAK5, ULK3, NEK9, PIK3R1, ERN2, AAK1, MATK, PRKACB, MKNK1, SRC, KSR1,
RPS6KA4, MAP3K4, MAP4K2, PHKG1, TSSK6, IRAK1, SPTBN1, EPHA10, MKNK2, PRKACG, CHRNA4, SIK1, CDC42BPA, PRAG1, ESR2, ARAF, RAF1, CCND1, ERBB2, PDPK1, MAP3K11, NIM1K, CAMKV, PRKD1, MAP3K7,
PAK6, PLK5, MINK1, GSK3B, MAP3K10, STK11, PRKAR2A, GRK5, FGFR2, CDK2, ABL2, PRKACA, MARK2, PIM3, TNK2, MAST4, MAP3K15, PRKCG, TNNI1, PKN3, STAT3, NOTCH1, MAP2K7, MAP3K2, CAMK1,
SGK2, JAK2, PLK3, PHKG2, BTRC, RPS6KC1, MAP3K3, PRKCZ, MAPK8IP3, STK32B, STK31, ERBB3, DAPK2, CHUK, PLK1, KSR2, MAPK12, STKLD1, GRK2, PRKCB, LIMK1, PNCK, GSK3A, DAPK1, RPS6KA3,
IKBKB, MAP3K1, VARS1, HIPK4, PRKAR1B, LATS2, TRIB3, CDK9, GLRA3, PKN1, MAST1, FYN, ASB16, STK32C, OR1I1, CIT, EPHA8, CSNK2A1, PTK6, CAMK2B, EGFR, CDK4, MAP4K1, SIN3A, CDK5R2,
PRKCI, HSPA4, AMHR2, LRRK1, BAG3, PAK4, MAPK15, PRKCQ, PAK3, PEAK1, MAPK4, GUCY2F, DAPK3, INSRR, STK25, MAPK6, SPEG, PAK2, MAP3K5, RET, CAMKK1, MAP3K8, AURKC, AURKA, BRSK2
